Organism: Homo sapiens
Source: DisGeNET, all sources
Class: Disease or Syndrome

Score 0.3 or more (42):
TG, TPO, PTPN22, FAS, CD28, CD40LG, FCGR2B, IFNG, IL4, IL6, IL17A, STAT3, TNFAIP3, TNFRSF1A, SIRT1, CXCR3, AICDA, SIAE, C4B, TNFRSF4, TIMP1, HP, PECAM1, B2M, EGR1,
FBL, F8, HMGCR, PF4, RBP3, TGFB2, C1S, COL1A1, COPA, CRYAA, CRYBB2, HPX, HSPA9, ITGB6, KRT19, RAPSN, SOD2

Score 0.1 to 0.3 (243):
HARS1, AHNAK, CD40, CCR6, IL2RA, IRF5, PTPN2, STAT4, TYK2, TNFSF15, CD226, ICOS, TSSK1B, IL23R, CD247, UBASH3A, BACH2, ERAP2, ETS1, IL2RB, JAK1, TNIP1, CAMK4, IFI16, TRAF1,
UBE2L3, SH2B3, CARD9, TAGAP, CCR3, KIF5A, ZMIZ1, INS-IGF2, FLT3, FUT2, SMAD3, REL, SH2D2A, RASGRP1, ANKRD55, BLTP1, AFF3, NTRK1, TNFRSF11B, ATXN2, SLC22A5, ATG5, VAV3, ICOSLG, ATG16L1,
KCNH7, ADCY7, AHR, ALDH2, AIRE, FASLG, AQP4, BCL2, BLK, BTK, CD1D, CD19, MS4A1, CD22, CD86, CD38, LRBA, CRP, CSF2, CTLA4, DAG1, DDX6, DPP4, ATN1, FAP,
FCGR2A, FCGR3A, FCGR3B, GAD1, GAD2, GEM, GPR35, HLA-A, HLA-B, HLA-C, HLA-DQA1, HLA-DQB1, HLA-DRB1, HLA-G, HMGB1, HSPD1, IFNA1, IFNA13, IL1A, IL1B, IL1RN, IL2, IL7, IL7R, IL9,
IL10, IL12B, IL15, IL16, IL18, CXCL10, INS, ISG20, ITGAM, KIR3DL1, LEP, LPP, SH2D1A, MBL2, CIITA, MOG, MPO, MYD88, NFKB1, PDCD1, PIK3CA, PIK3CB, PIK3CD, PIK3CG, PLEK,
PRL, PSMD5, RAB5B, RAB5C, CCL2, CXCL12, SLC11A1, SOAT1, SPP1, TRIM21, RO60, STAT1, SUOX, TRBV20OR9-2, TGFB1, TGM2, TLR4, TNF, TNFRSF1B, TP53, TSHR, TNFSF4, VDR, TNFSF13, TNFSF10,
CCN4, ELMO1, PLXNC1, DLEU1, TNFSF13B, MALT1, FAM107A, ATXN2L, TREX1, NLRP1, KLRK1, FNBP1, ADGRL2, CLEC16A, CRB1, TNFRSF13B, TMEM131, PADI4, SAMHD1, PHF19, HAVCR1, IL37, CD274, IL22, FOXP3,
HSPA14, IGF2-AS, TLR7, IL23A, ERAP1, IL17D, TLR9, KRT20, SLC30A10, MYDGF, ACKR3, ARHGAP31, IL21, PLEKHA1, NOD2, IFIH1, MMEL1, ARID5B, NEURL4, HAVCR2, NKD1, MACIR, IL33, ANKRD30A, IL17F,
NLRP3, C1QTNF6, CGAS, FCRL3, RMI2, LRRK2, CPT1C, RBM45, HT, YDJC, PUS10, MB21D2, SLC30A8, SPRED2, SPATA13, IL27, CUTALP, CCDC88B, LURAP1L, STING1, C12orf42, LINC02649, LINC02656, C1orf141, MIR146A,
MIR155, CARINH, MROH3P, AHI1-DT, NONOP2, TTC34, MIR3681HG, KLRC4-KLRK1, LINC01934, LINC01250, LINC00824, PTCSC2, IL12A-AS1, LINC00993, LINC02341, LINC02357, LINC02752, LINC02605

Score below 0.1, mostly text-mined (1472):
ADAR KLK3 PRDM1 CBLB CR2 CYBB DSG3 S1PR1 ENO1 ESR1 HLA-DPB1 HSPA4 JAK3 MBP ABCB1 PRTN3 PTPRC TLR2 TPMT ZAP70 ARHGEF5 TIMELESS NUDT11 SUMO4 CD24
APOH ACE IFNB1 LTA MMP9 STIM1 SYK WAS EBI3 SH2B2 ACAD8 RNPC3 NCF1 CD44 CD47 CCR5 CYP27B1 DNASE1 FCGRT MTOR NR3C1 HCRT IFN1@ MIF NFE2L2
MAPK1 SNCA VIP CDR3 IL18R1 TLR8 LINC01193 ADRA1A ADRA2B BRS3 RUNX1 CD80 DECR1 EDNRA GFAP GLUL GPR42 GRN GZMB HLA-DOA HLA-DQA2 TNFRSF9 IDO1 JAK2 LGALS9
PRKN SERPINA1 PTEN RAG1 PLAAT4 S100A9 SLAMF1 SSTR4 HNF1A VEGFA VIM CXCR4 TAM SOCS1 TNFRSF14 LPAR2 LGI1 ADIPOQ ANP32B CXCR6 MUL1 TNFRSF13C IL34 CBLL2 MIR21
ADRB2 AFP AKT1 APCS BCL6 C4A C5AR1 CAMP CASR TNFRSF8 CEACAM5 CCR7 COL17A1 CSK DNASE1L3 FCGR1A FLI1 GABPA HSPA1B ICA1 ICAM1 IRF8 IL13 ITGB2 MFGE8
MTR MYO9B PSMB8 PTX3 REG1A S100A8 CCL21 SLC22A4 SSB TPI1 ZFP36 FZD4 NR0B2 MBTPS1 AIM2 BTG3 LILRB4 IL24 LILRA3 PSIP1 TBC1D9 LPAR3 CNTNAP2 TBK1 TNFRSF12A
BANK1 GIMAP5 MAVS LGR6 DOCK8 ORAI1 MRGPRX3 MRGPRX4 GPR151 OXER1 GPRC6A MRGPRX1 LINC01194 MIR17HG VN1R17P GPR166P CCR2 ACP1 AGER ANXA1 CEACAM1 CALR CD69 MAPK14 CD55
DBP DNMT1 DSG1 EGR2 FOXJ1 FOXO1 FLNB FMR1 GCK GNAO1 CFH HIF1A HLA-DQB2 HLA-DRB3 HMOX1 NR4A1 HSPA1A HSP90AA1 TNC IFNAR1 CXCL8 INPP5D IRAK1 ITGAL ITGAX
KIR2DS1 KIR3DL2 KLRB1 LGALS1 LGALS3 LGALS8 MEFV MTHFR MUC1 GNE NR4A2 PPARG PTPA PRKCQ PTPN6 CCL3L1 SELL MAP4K3 USO1 TNFSF14 IL32 MSC CD83 MERTK NXF1
HPSE ARID5A SEC14L2 RIGI IL17B TBX21 CLEC4A IRAK4 BTNL2 HRH4 ROBO3 ZC3H12A PDCD1LG2 CD276 NT5C1A IL38 BTLA THSD7A MIR142 LOC102723407 LOC102724971 ACTB ADA PARP1 AGT
ALB AMPH AR BCR DST C3AR1 CASP1 CD3E CD14 CD34 ENTPD1 CDKN2A CD52 CTSC CHI3L1 CCR4 COL4A3 CRK CTNNB1 CYP21A2 DNASE2 GPR183 EGR3 ESR2 ESRRB
EZH2 F9 FLII GH1 GUCY2C HLA-DRB4 HLA-E HRES1 IGHG3 IL6ST IRF1 KRAS LAG3 SMAD7 CD46 CD200 MRC1 MST1 MT-CO2 NFATC2 NOS2 NT5E PGF PML POMC
POU1F1 PSMB9 PTGS2 RAB4A RAG2 RORC RPL17 SERPINB3 CCL5 SGK1 SLC20A1 STAT5B STAT6 ADAM17 TLR5 HSP90B1 TRAF6 TYRO3 DEK AIMP2 TP63 SOCS3 GRAP2 ROCK2 ISG15
HDAC9 SPATA2 LRPPRC KLRG1 IKZF1 SEMA3A CXCL13 AHSA1 NFAT5 TRAF3IP2 ADAMTS13 MAP4K1 PADI2 RNF19A POLDIP2 IGHV3-52 DEXI IL20 IL21R DEF6 MBL3P GDE1 TREM1 TMEM39A SIRPG
PELI1 LSM2 ERVK-6 IKZF4 TIPE2 FAM167A SPPL2A DNER SLAMF6 LRR1 NUDT10 TIGIT C9orf72 COPD IFNL2 IFNL1 MIF-AS1 LCE3B LCE3C MIR326 MICA RPL17-C18orf32 MTCO2P12 ACP3 ADAM10
JAG1 AHCY AIF1 ANXA5 BIRC3 APOA1 ARR3 ARRB2 ASCL2 BAK1 CXCR5 BSG SERPING1 C5 CALCA CASP3 CAV1 SERPINH1 CD1C CD4 CD5L TNFSF8 CD59 CD70 CD72
CD74 CDKN2D CMKLR1 CNGB1 CNR2 CORT CST3 CXADR CYP2B6 CYP24A1 DEFB1 DHODH DLAT TSC22D3 CELSR3 EGFR EIF4E CELA1 ELANE EPHB2 EPO ERBB2 ERBB3 ERN1 ETV5
EXT1 FOLR2 ACKR1 GAPDH LRRC32 GAS6 KAT2A GPI GPER1 GRIA3 CXCL1 HLA-DRB5 HNF4A HNRNPA1 HOXC6 HRH1 HSPE1 IDDM8 IGF1 IGHE IL2RG IL3 IL5 IL6R PDX1
IRF3 IRF7 ITGA4 JUNB KCNA3 KDR KRT14 LAD1 LAIR1 RPSA LIF LPL LRP1 LRP4 LYZ MDM2 MECP2 NR3C2 MPZ ABCC1 NEFM NFKBIL1 NOS1 NOS3 PNP
NRAS PAEP PKM PLCG2 POU2AF1 PREP PRKAR1A PRKDC PROC PSMD7 PTGER4 PTPRN PTPRN2 NECTIN1 RGS1 RPS19 SCO1 CCL20 CXCL5 SELE SHBG PMEL SLC5A5 SP100 SPG7
SSRP1 ST2 TAP1 TAP2 CNTN2 TCF7 TFF3 THM TLR3 TPM3 TRAF5 HSP90B2P TTN TYR TYRP1 KDM6A VAV1 VPREB1 MANF LST1 NR4A3 SLC7A5 GPR65 TNFRSF25 TNFSF12
TNFSF9 RIPK2 TNFRSF6B CD84 CFLAR HDAC3 NR1I2 SEMA5A IL33R ARHGEF2 PDLIM7 SOX13 NR1I3 BCL2L11 ABCB6 OPTN G3BP1 TRIM13 RABEPK PRSS16 LILRB2 LANCL1 TRIM22 NOD1 FST
MASP2 LILRB1 EBNA1BP2 CD160 POLR3A IL1RAPL1 WDHD1 USP18 PLA2R1 COTL1 TARDBP HARS2 MORC3 SH3BP4 IL17RA FOXD3 SGSM3 RGCC LEF1 DTL CD244 RTEL1 TET2 SAMD9 FEZF2
NEIL3 NUDT15 OTUB1 ATF7IP GSDMB DPYSL5 STIM2 SUGP1 SIGIRR PROK2 SMOC2 VSIR ARHGEF28 CLEC7A DEPTOR BCL11B MARCKSL1 VTCN1 HDAC11 WLS SYVN1 GPR174 OTULIN BMF TIMD4
ORMDL3 IL22RA2 CD200R1 SIRPA RC3H1 GLIS3 NCR3 ARMH1 VGLL3 MIR125A MIR150 MIR17 MIR204 MIR22 MIR223 MIR23B MIR29B1 MIR29B2 WG MIR499A CXADRP1 TEC C4B_2 LINC-ROR ERVK-32
H3P13 H3P28 ABCA4 ABL1 ABO ABR ACHE ACTA1 ADM ADRB1 ACAN AGRP AGTR1 NR0B1 AKT2 ALCAM ABCD1 AMH ANPEP ANXA6 BIRC2 APOE AREG ARG1 BMAL1
ARSD ARSL ATP4A ATP5PO AVP AXL BACH1 BAX BCL3 BDNF CFB BMI1 BMP2 BMP5 BMP7 BRAF ZFP36L1 BTC TSPO C1QBP C1QA C2 C3 C4BPA C4BPB
FMNL1 CA1 CA5A CA6 CACNA1A DDR1 CALCR CALML3 CAPZB CASP8 CASP10 CASQ1 CASQ2 CAT CAV2 RUNX3 CBL CCT6A CD2 CD3G CD8A CD27 CD36 CDK1 CDC25C
CDH1 CDK8 CDK9 CDR2 CFTR CHI3L2 CHRNA4 CLU CNR1 COL9A3 MAP3K8 COX8A CR1 CREB1 CREBBP CREM CRYGD CSF3 CSF3R CSN2 CCN2 CTSB CTSG CTSV CTSS
CYP2C19 CYP2D6 CYP2E1 CYP3A5 CYP19A1 DCC DCT GADD45A DDIT3 DDX5 DEFB4A GSDME DHCR7 DHFR DIAPH2 DIO2 DNMT3A DPT SLC26A3 DSC1 DSC2 DTX1 DUSP1 DUSP2 E2F2
ECM1 EGF ELAVL2 ELAVL4 ELK3 ELN MARK2 ENG ENO2 ENO3 EPHA4 EPHB1 NR2F6 ERG ERV3-1 EXT2 F2R F3 F5 FABP4 FCN1 FCN2 FEN1 FH FHL1
FKBP1A FKBP1B FOXO3 FLG MLANA FLT3LG FOLR1 FOS FOSB CENPI FUCA1 FUCA2 FUS FUT1 SLC37A4 GATA3 GC GCG GCH1 GFER GFI1 CBLIF GPC3 GPR25 GPT
GPX1 GRIN1 GRIN2A GRM3 GSN GSTM1 GSTT1 GTF2B GYPA GZMK HDAC1 HELLS HGF HK1 HLA-DMA HLA-DOB HLA-DPA1 HLA-DRA HLA-DRB2 HLA-F HMGN1 HMGN2 FOXA1 FOXA2 HNRNPD
TLX1 HPRT1 HRH2 PRMT1 HES1 HSPA1L HSPA2 HSPA8 HSPG2 IAPP IDDM6 CFI IFI27 IFIT3 IGFALS IGFBP3 IGFBP6 CCN1 IGHA1 IKBKB IL1R1 IL4R IL9R IL12RB1 ILK
ING2 IRF2 IRF6 ITGAE ITK ITPA ITPR3 JUN JUND KARS1 KIR2DL2 KIR3DS1 KLRC1 KLRD1 KNG1 KRT1 KRT10 KTN1 LAMB1 LBR LGALS3BP LIG4 LMNA LPA LRP2
LTB LTBP3 LTBR M6PR SMAD4 MAG MAN2A1 MARK1 MAS1 MCAM MCL1 MCM3 MDK MEF2D MAP3K1 KITLG MICB CXCL9 MLH1 MMP1 MSH2 MT-ATP6 MT-ATP8 MTTP MTX1
MUTYH MYH1 MYH9 NAIP NARS1 NCAM1 NCF2 NCF4 NEU1 NFATC1 NFIL3 NFKB2 NFKBIA NGF NME1 NOTCH3 NPR3 YBX1 OAS1 OCA2 SLC67A1 OSM P2RX7 P2RY11 P4HB
SERPINE1 PAK2 PAX4 PBX1 PDE3B PDE4A PDGFRA VIT SLC25A3 PIGA PIM1 PIK3R1 PIN1 PLA2G1B PLD1 PLG PLP1 PMP22 PNN PON3 POU2F1 PPARA PPARD PPL PPP2R2B
PRF1 PRKAA1 PRKAA2 PRKAB1 PRKCA PRKCB PRKCD PKN2 MAPK3 MAP2K1 MAP2K2 EIF2AK2 PRLR PROS1 PRSS1 PSG1 PSMA6 PSMB10 PSMD4 PSMD9 PSMD10 PSMD13 PSME1 PTCH1 PTGER2
PTN PTPN1 PTPN11 PTPN12 PTPN13 PTPRM PVR NECTIN2 RAC1 RAC2 RAD51B RAF1 RANBP2 RASA1 RASGRF1 RBBP6 OPN1LW REN RFX1 RHD RHEB RIEG2 RNASE3 RORA RPA2
RPS6KB2 RPS26 RRAS S100A1 S100A10 S100A12 S100B SAA1 SAA2 SAFB SATB1 SCD CCL17 CCL19 CCL22 CCL24 XCL1 SDC1 SDCBP SELP SELPLG SRSF1 SH3BP2 SKI SLC1A5
SLC2A1 SLC3A2 SLC6A2 SLC6A8 SLC22A1 SMARCE1 SIGLEC1 SNRPD1 SOD1 SOD3 SOS1 SPARC SPIB SPR SPTAN1 SST ST14 STAT5A STK3 AURKA STK11 STYX TBXT TACR3 TALDO1
TBP TDO2 TMBIM6 TERT TGFB3 TGFBI TGFBR2 TH THBS1 TIAM1 TSPAN7 TNP1 TOP1 TPP2 CRISP2 TRAF3 TRP-AGG2-5 TRPC1 TRPM2 TSC2 TTR TXN TYROBP UBE2D3 UBTF
USP4 VCAM1 WFS1 WNT5A XRCC1 YWHAZ ZBTB16 RNF112 DNALI1 IL1R2 SCLC1 DDX39B CSRP3 FOSL1 KMT2D AP3B2 MADCAM1 NCOA3 H4C9 EOMES H4C1 H4C4 H4C6 H4C12 H4C11
H4C3 H4C8 H4C2 H4C5 H4C13 H4C14 PLA2G6 CILP PARG IKBKG BHLHE40 YARS1 KHSRP PDLIM4 PRKRA TNFSF11 PDE8B RTCA RNASET2 KCNK5 EIF3C RIPK1 TNFRSF18 TNFRSF11A IL18RAP
IL36R NRP1 GMPS SOCS2 ALKBH1 KAT2B IER3 SPHK1 EIF2B5 BCL10 MBD2 F2RL3 ARTN PSTPIP1 CBFA2T2 PDCD5 MYOM2 OSMR LRRFIP1 STK17B S1PR2 CD163 RPL23 ABCG2 GSTO1
IL27RA GOSR1 CLOCK APOBEC3B RGS6 SOCS5 ECE2 TOX GAB2 DGCR2 HDAC6 IL18BP PTPRU TSPAN32 CERT1 BCAP31 NAMPT TOB1 TRIM28 ATP6AP2 PSME3 DDX39A PSMD14 TRIB1 AKR1A1
CCL26 ABCA7 KLF2 CPQ PRMT5 IFI30 SEMA4D KAT5 ZNRD2 BATF SLCO1B1 RBCK1 KHDRBS1 CELF2 KLF1 DCTN6 POLD3 YME1L1 KLRA1P CCR9 PDE10A HCST CD300C UTS2 IFI44L
DSTN RIPK3 WWP2 CNTRL DUSP14 CDC42EP1 SLC7A9 PKP3 HRH3 SP140 DUSP12 VSIG4 STK38 IKZF3 CARD8 MMRN1 WDTC1 MON2 KIF21B HECW1 ARHGAP26 CDK19 TAB2 CIC ACSBG1
JMJD6 DICER1 BRD4 CABIN1 CLCF1 TNPO3 SNAPIN SMUG1 TSSK2 GCA TNFAIP8 PRDX5 SS18L1 ARL5A PHGDH CLEC4E ERAL1 FGF21 HSPB8 IL36RN HBP1 LAT DKK3 AGO2 TNFRSF21
HPGDS TNRC6A IGHV3OR16-7 IGHV3-69-1 TRIB2 CCDC22 DCPS FLVCR1 C1GALT1C1 IL19 EFEMP2 ERVW-1 CXXC1 MINK1 CD207 NOX3 DELEC1 F11R TRAT1 TMED5 TMED7 GAL CRYL1 CHCHD2 DCXR
MZB1 TFDP3 UBAP1 SLC25A37 POMP HDAC7 TRIM33 RTRAF PTOV1 IL20RA IL20RB DNAJC10 APBB1IP EGLN1 BCOR PXK BANP LAMTOR1 MARCHF1 XKR8 RAVER2 QRSL1 FBXW7 LGR4 PRO2268
GPRC5D VAC14 ZNF415 PAG1 ASH1L GPRC5C DEFB103B SUCNR1 RETN SPHK2 C1GALT1 DUSP22 PCBP4 CD248 CD177 SLURP1 ABHD6 GATAD2B SERINC1 TAOK1 ZFAT NCOA5 ZNF410 CXCL16 IGAN1
GAS5 BCORL1 PDLIM2 AZI2 IL25 CDCP1 PINK1 RAPH1 DHX58 MMP28 FCRL2 SLC52A2 NLRX1 RTL10 MANEA CCDC134 KIAA0319L NAA25 ARMC9 TET1 TSGA10 MPIG6B HM13 UNC93B1 FCRL4
GPR61 NLRC5 ZCCHC7 HVCN1 CARD11 SPZ1 INSM2 FCRLA TMEM60 TRIM5 SYS1 ZNF804A BPIFB1 FOXP2 FOXQ1 EPSTI1 EGLN2 PRRT2 TIRAP LYPD1 GRIN3A CYP2R1 RHEBL1 H4C16 PLD4
SOCS4 ZPBP2 SPNS2 NLRP5 TIPE1 IL17RE SLCO6A1 DEFB104A BPIFA2 SMCR8 PWAR1 SIX5 PLB1 ANKFN1 IFNLR1 GIMAP7 IDO2 PGAM5 MLKL NLRC3 CRTC2 PRSS55 OTUD1 JAZF1 ADGRG3
VAMAS6 YTHDF3 NPNT SGMS1 IFNL3 MILR1 GSDMA TREML4 CLEC4D TSPAN33 SYCN TGM6 IRGM TICAM2 AIS1 GSTK1 MALAT1 IL31 THEMIS ILDR2 RTL1 CCL4L1 LOC390714 ST20 LINC00951
MIR140 MIR148A MIR15A MIR182 MIR183 MIR199A1 MIR199A2 MIR20A MIR221 MIR30A MIR320A MIR34A MIR93 MIR96 TNFSF12-TNFSF13 DEFB103A MDD1 MIR340 CISD2 MIR382 MIR423 MIR424 DEFB104B H4C15 MIR20B
MIR146B HNRNPA1P10 MIR584 KIR2DS2 HLP DEFB4B MIR1238 MIR1908 TMED7-TICAM2 MIR3614 RAB4B-EGLN2 ERVK-20 PSC ERVK-18 LINC01882 LOC105379528 GSTT1-AS1 RN7SL263P SIRT1-AS EEF1AKMT4-ECE2 H3P23 H3P24

Disease: Autoimmune Diseases
UMLS: C0004364
